Organism: Homo sapiens
Source: Harmonizome dataset GO Biological Process Annotations 2023
Set type: biological process
Association: gene-biological process associations from curated gene annotations
Measurement: association by literature curation

Genes (21):
CCDC39 CFAP54 CRNN DNAAF2 DNAH1 DNAH17 DNAH2 DNAH3 DNAH7 DNAH8 DNAI3 DRC2 DRC4 EFHC1 RFX3 RSPH9 TEKT1 TEKT2 TEKT3 TEKT4 TEKT5

Set: cilium-dependent cell motility
Cell motility due to the motion of one or more eukaryotic cilia. A eukaryotic cilium is a specialized organelle that consists of a filiform extrusion of the cell surface. Each cilium is bounded by an extrusion of the cytoplasmic (plasma) membrane, and contains a regular longitudinal array of microtubules, anchored basally in a centriole. (Gene Ontology, GO_0060285)
Link: http://amigo.geneontology.org/amigo/term/GO_0060285
